IL11RA
Homo sapiens, miEAA, NPInter mature

microRNAs (40):
- hsa-miR-23a-3p
- hsa-miR-194-3p
- hsa-miR-711
- hsa-miR-301a-3p
- hsa-miR-1294
- hsa-miR-3117-3p
- hsa-miR-98-5p
- hsa-miR-378b
- hsa-miR-302d-3p
- hsa-miR-4264
- hsa-miR-2276-3p
- hsa-miR-512-3p
- hsa-miR-519b-3p
- hsa-miR-3168
- hsa-miR-130a-3p
- hsa-miR-761
- hsa-miR-422a
- hsa-miR-1469
- hsa-miR-409-3p
- hsa-miR-193a-3p
- hsa-miR-3169
- hsa-miR-3126-3p
- hsa-miR-508-3p
- hsa-miR-148a-3p
- hsa-miR-519a-3p
- hsa-miR-149-3p
- hsa-miR-3130-3p
- hsa-miR-454-3p
- hsa-miR-301b-3p
- hsa-miR-378a-3p
- hsa-miR-892b
- hsa-miR-130b-3p
- hsa-miR-23b-3p
- hsa-miR-222-3p
- hsa-miR-519c-3p
- hsa-miR-4266
- hsa-miR-378c
- hsa-miR-214-3p
- hsa-miR-4295
- hsa-miR-193b-3p
